establishment of planar polarity
Gallus gallus, Gene Ontology annotations

Coordinated organization of groups of cells in the plane of an epithelium, such that they all orient to similar coordinates.

Identifier: GO:0001736
Parent terms: is a establishment of tissue polarity; part of morphogenesis of a polarized epithelium
Child terms with annotated genes: establishment of planar polarity of embryonic epithelium (1); microtubule cytoskeleton organization involved in establishment of planar polarity (1); protein localization involved in establishment of planar polarity (1)
Aspect: biological process
Evidence codes: IBA biological aspect of ancestor; IEA electronic annotation

Genes annotated directly (3):
- INTU (inturned planar cell polarity protein): involved in, IEA
- A0A8V0XTP1: involved in, IEA
- VANGL2 (VANGL planar cell polarity protein 2): involved in, IBA; IEA

Further genes annotated to more specific terms (2):
LOC414835, PAFAH1B1
